Gene list: None of the above mouth/teeth dental problems 6149 100
Species: Homo sapiens
Database: Enrichr library UK Biobank GWAS v1
Set type: genes mapped to variants associated with a trait
Resource: https://www.ukbiobank.ac.uk/tag/gwas/

Genes (18):
CCR3, CCSER2, CENPP, CRHR1, EFNA3, GTF2IRD2, HLA-B, IL10, IQCJ-SCHIP1, KCNH8, KIF20B, MACROH2A1, NUFIP2, PRDM1, SLC44A4, TAP1, TAP2, WNT10A
